Disease: mixed fibrolamellar hepatocellular carcinoma
Species: Mus musculus
Database: Rat Genome Database disease ontology annotations
Description: A fibrolamellar carcinoma that is characterized by the presence of both pure fibrolamellar hepatocellular carcinoma and and conventional hepatocellular carcinoma components.
Identifier: DOID:0080182
Parent terms: is a fibrolamellar carcinoma
Evidence codes: IGI genetic interaction

Genes annotated directly (1):
- Prkaca (protein kinase, cAMP dependent, catalytic, alpha): susceptibility, IGI PMID:28923495
